Organism: Homo sapiens
Source: GenCC gene-disease validity submissions

Genes (1):
- MAP3K20 (mitogen-activated protein kinase kinase kinase 20): limited (autosomal recessive, Ambry Genetics); moderate (autosomal recessive, G2P) PMID:26755636 PMID:32021595; supportive (autosomal recessive, Orphanet) PMID:26755636

Disease: split-foot malformation-mesoaxial polydactyly syndrome
Identifier: MONDO:0014816
